# gga-miR-7449-3p

Organism: Gallus gallus
Source: miRDB v6.0
Method: targets predicted by MirTarget, scored from 50 to 100; a score above 80 is most likely real

Predicted targets, score 80 to 90 (14):
BPIFB2, CDC42EP1, CLDN16, ETF1, EXOC6B, GPBP1L1, GPSM1, PIM3, RNF152, SBK3, SHROOM3, TIMP4, WNK2, ZNF512

Predicted targets, score 90 to 100 (6):
- DTNB (dystrobrevin beta)
- GMIP (GEM interacting protein)
- GPER1 (G protein-coupled estrogen receptor 1)
- PKP1 (plakophilin 1)
- SEPTIN11 (septin 11)
- SLC4A8 (solute carrier family 4 member 8)

Transcript models since retired from RefSeq, score 80 or more (14):
XM_015279802 XM_004941167 XM_015291361 XM_420892 XM_015291363 XM_015294159 XM_015279801 XM_015300384 XM_015273318 XM_015298865 XM_004950820 XM_015286063 XM_001234035 XM_015300383
